# TG(20:3(5Z,8Z,11Z)/24:1(15Z)/20:3(5Z,8Z,11Z))

Organism: Homo sapiens
Source: Harmonizome dataset HMDB Metabolites of Enzymes
Set type: metabolite
Association: protein-metabolite associations by manual literature curation
Measurement: association by literature curation

Genes (34):
APOA1 APOA4 APOA5 APOB APOC3 APOE CD36 CEL CES1 CETP CPT1A CPT1B CPT2 DGAT1 DGAT2 LIPA LIPC LIPE LIPF LIPG LPL MGLL MOGAT1 MOGAT2 MOGAT3
MTTP P4HB PLB1 PNLIP PNLIPRP1 PNLIPRP2 PNPLA3 PNPLA4 SLC27A1

Link: http://www.hmdb.ca/metabolites/HMDB51121
